Relations of Homo sapiens RAB24 in curated interaction databases, through Pathway Commons

RAB24 interacts with ACTA2 (BioGRID) [PMID 33961781]; AIP (BioGRID) [PMID 33961781]; AKAP1 (BioGRID) [PMID 34079125]; BIN1 (IntAct) [PMID 31413325]; CHM (BioGRID) [PMID 33961781]; CHML (BioGRID) [PMID 33961781]; COQ9 (BioGRID) [PMID 27499296]; CORO6 (BioGRID) [PMID 33961781]; CRYAA (BioGRID) [PMID 24453475]; CTU1 (BioGRID) [PMID 33961781]; ELP2 (BioGRID) [PMID 33961781]; EPM2AIP1 (BioGRID) [PMID 33961781]; FIS1 (BioGRID) [PMID 33961781]; GAMT (IntAct/BioGRID) [PMID 32296183]; GDI1 (IntAct/BioGRID) [PMID 20562859, 28514442, 33961781, 35271311]; GDI2 (IntAct/BioGRID) [PMID 20562859, 33961781, 35271311]; KRT27 (IntAct) [PMID 20562859]; KRT31 (IntAct) [PMID 20562859]; KRT33B (IntAct) [PMID 20562859]; KRT35 (IntAct) [PMID 20562859]; KRT36 (IntAct) [PMID 20562859]; KRT82 (IntAct) [PMID 20562859]; KRT85 (IntAct) [PMID 20562859]; LYRM4 (BioGRID) [PMID 33961781]; MGME1 (BioGRID) [PMID 33961781].
RAB24 interacts with MTDH (BioGRID) [PMID 22199357]; NSF (IntAct/BioGRID) [PMID 20562859]; PDF (BioGRID) [PMID 33961781]; PLEKHA4 (BioGRID) [PMID 31091453]; RABGGTA (BioGRID) [PMID 33961781]; RBSN (BIND/BioGRID) [PMID 16034420]; SMCR8 (IntAct) [PMID 27103069]; TRIM67 (BioGRID) [PMID 36215168]; UBA1 (BioGRID) [PMID 33961781].